Organism: Homo sapiens
Source: Harmonizome dataset DISEASES Text-mining Gene-Disease Association Evidence Scores
Set type: disease
Association: gene-disease associations from automated text-mining of biomedical literature
Measurement: association by text-mining

Genes (261):
NDP, COL2A1, IKBKG, VEGFA, COL11A1, FZD4, PLAT, FN1, TGFB2, RLBP1, GFAP, TSPAN12, FGF2, ZNF408, MTERF3, RHO, ESCO2, ADAMTSL4, TGFB1, DEFB127, PRIMPOL, KCNJ10, COL11A2P1, COL11A2, WIPF2,
ADAMTS18, RBP3, RAB11FIP4, GLUL, RIPK1, COL18A1, CALB1, CD4, SLC4A5, JMJD6, CTXN2, CCL2, SAG, RS1, PTX3, IL6, MMP2, DEFB126, PDC, DPT, CLUL1, EFHC2, TIMP1, VCAN, LRP5,
RPE65, ATP6AP1, DLGAP1, MYO1D, PDGFB, ALG12, LDB2, ZNF644, EMP2, MMP9, COL9A1, EMILIN2, ICAM1, ENO2, ZWINT, ALB, POMGNT1, RERG, PPP1R3B, DES, CCN2, ZBTB14, ADGRG2, MMP1, MYOM1,
IGF1, AIFM1, CD68, PRG2, COL15A1, MLXIPL, RRH, SERPINF1, GFUS, NCR3, DNTT, SYP, RP1L1, FOXO4, TUFT1, SLC16A8, SCPEP1, WFDC1, SON, GCNT2, TSR1, P2RY14, MYL11, SLC4A3, TIMP2,
PCNA, CLIC4, TNC, CDC5L, FOXF2, BEST1, MIR211, ANGPT1, RTKN, SRMS, PIDD1, SLC4A7, IGFBP6, KCNJ13, ERH, CASP8, IFITM2, FKTN, UNC119, SLC4A2, STK25, NRN1, P2RY2, OPTC, MMP3,
MYL12B, ATOH7, FOXQ1, CAPN5, DAG1, ZNF469, SYNM, CRB1, POLE, OTX1, CTSS, PLG, LPIN2, FOXC1, CASP3, MIR184, FBLN2, COL9A3, TPT1, TRIM37, CASP9, ROCK1, IL1B, BIN3, EPOR,
DDIT3, STK3, ECT2, NCF2, NES, CLEC11A, LUM, CCL19, PDGFRA, NEFH, RPL13A, HBD, KRT18, ATP7B, P2RY6, HAND1, GCNT4, PKD2L1, CXCL8, DNM2, FGF1, GABRD, SLCO4A1, SLC17A5, GAP43,
CA2, ERG, NPAT, TGFBR2, PPT1, ESPN, MYL12A, ITGA1, EDN1, STK26, CORO1A, AURKAIP1, AQP1, CXCL12, SLC26A6, TJP1, GCNT1, LOX, COL4A4, ATG5, MATK, TACSTD2, MBTPS2, NRP1, RD3,
MIF, CALB2, AXL, MIP, TBCE, COL9A2, HLA-C, IL10RA, SERPINC1, GH2, NCAN, NGF, PTPRJ, CXCL10, AKR1B1, SLK, AHR, PVR, CCL22, HBB, SRCIN1, MMP8, CXCL6, KCNK2, HMGB1,
TF, SCO2, HGF, ACP3, TGFBI, BCAN, GP1BA, TGFB3, SMAD7, LYZ, MIRLET7B, SCG2, EDN2, ZDHHC23, LPIN1, CSNK2A1, NADK, FLT1, PRSS3, VCAM1, F3, CD82, TTR, TYR, CD81,
LAD1, CA4, CD9, CA9, NT5E, G6PC1, TBX1, CBS, PTCH1, VWF, LCK

Gene list: retinal detachment
OMIM mapping confirmed by DO. [SN]. (Human Disease Ontology, DOID_5327)
